# eef1a2

Organism: Homo sapiens
Source: Harmonizome dataset GeneRIF Biological Term Annotations
Set type: biological term
Association: gene-biological term associations from literature-supported statements describing functions of genes
Measurement: association by literature curation

eukaryotic translation elongation factor 1 alpha 2. This gene encodes an isoform of the alpha subunit of the elongation factor-1 complex, which is responsible for the enzymatic delivery of aminoacyl tRNAs to the ribosome. This isoform (alpha 2) is expressed in brain, heart and skeletal muscle, and the other isoform (alpha 1) is expressed in brain, placenta, lung, liver, kidney, and pancreas. This gene may be critical in the development of ovarian cancer. [provided by RefSeq, Mar 2014] (NCBI Entrez Gene Database, 1917)

Genes (5):
ACTN4 CDKN2A EEF1A1 EEF1A2 PI4KB
